Prostate_Verona07_41genes
Homo sapiens, GeneSigDB

Table 1. TGF?-up-regulated PrSC genes involved in tissue remodeling

Tissue: Prostate
Study organism: Human
Platform: Custom cDNA Array
Source paper: PMID 17575140, Table11

Genes (36):
ACTA1, ACTA2, ACTG2, ADAM12, ADAM19, AREG, CCN2, CDH2, CDH6, CLU, COL11A1, COL5A1, ELN, F2RL1, FN1, GREB1, INHBA, LTBP2, MAPK11, MGP, MICAL2, MMP1, MMP3, MS4A1, MYO10,
PDGFC, PDGFD, PLOD2, SERPINE1, SERPINE2, TGFBR1, TIMP3, TNC, TPM1, TSPAN13, TSPAN2
